Organism: Homo sapiens
Source: GeneSigDB
Tissue: Brain
Study organism: Human
Platform: affy_HG-U95A
Source paper: PMID 12037678, Table31

Genes (15):
ALOX5AP EDNRA HSPA1B COL11A1 RBBP4 DR1 KCND2 CDO1 JUN GDF10 SULF1 PDE8A SLC15A2 KDM1A MSTN

Signature: Brain_Mukasa02_16genes
Table 3.ÿList of genes showing lower expression in tumors with 1pLOH P-value: prediction value  which reflects the difference between two groups (the details are described in Materials and methods). Expression level of each gene was demonstrated as a mean value and a s.d. of average differences in each subgroup. Of the 123 genes selected by P-value  16 genes whose mean average difference had more than threefold difference between the tumors with and without 1pLOH are listed. The genes examined by semi-quantitative RTñPCR are indicated by *
